# retinitis pigmentosa 68

Organism: Homo sapiens
Source: Alliance of Genome Resources disease annotations
Evidence codes: IAGP association of genotype and phenotype

A retinitis pigmentosa that has material basis in mutation in the SLC7A14 gene on chromosome 3q26.

Associated genes (1):
- SLC7A14 (solute carrier family 7 member 14): implicated, IAGP

Identifier: DOID:0110374
Synonyms: RP68; SLC7A14-RELATED CONDITION
Parent terms: is a autosomal recessive disease; is a retinitis pigmentosa
